Organism: Mus musculus
Source: miEAA, miRBase Seed family mature

microRNAs (1):
- mmu-miR-6906-3p

microRNA set: AAUUCCG
